negative regulation of developmental pigmentation
Canis lupus familiaris, Gene Ontology annotations

Any process that decreases the frequency, rate or extent of the developmental process that results in the deposition of coloring matter in an organism.

Identifier: GO:0048086
Synonyms: down regulation of developmental pigmentation; down-regulation of developmental pigmentation; downregulation of developmental pigmentation
Parent terms: is a regulation of developmental pigmentation; is a negative regulation of biological process
Regulates: negatively regulates developmental pigmentation
Aspect: biological process
Evidence codes: IEA electronic annotation

Genes annotated directly (1):
- TPCN2 (two pore segment channel 2): involved in, IEA
